# DCLK3 (doublecortin like kinase 3)

Organism: Homo sapiens
Source: KEA3, STRING library
Content: functional partners from STRING

Associated proteins (671):
ADCY5, KIFC1, ALDH5A1, GGA2, TFAP4, RHBDL3, ATP12A, TRANK1, PPP4C, ADAMTS6, ATP2B3, MLH1, NR2C2AP, CLASP2, SLC22A2, CAMKK2, PPP1R9A, RAB14, AP2M1, MAP2K5, RALB, PANK2, MYL12A, PLPP1, TNNC1,
PPM1B, JAG2, OCM2, ATP2A1, BMP1, GIGYF1, YWHAH, RHEBL1, RASL10B, RHOU, KLF11, RPN2, WWP2, MDH1B, RAB11A, RNF112, CFL1, CABP1, RIT2, ZMYM2, CDC7, ARL14, RPN1, MAPK1, BRMS1L,
PPP5D1P, MASP1, NOTCH1, PSD2, MASP2, HSFX1, PPP3CC, ADCY2, KCNIP2, ARL5C, CLEC2D, GGA1, TMPRSS15, PCOLCE2, IPMK, CALML3, NPY4R, TDRD5, PPM1G, SRMS, IMPG2, DCLK1, ARL8B, DCTN6, SLC7A1,
YWHAZ, ERAS, YY2, CIB4, ARRDC5, GAPDH, GLA, USP32, FOXO3, ACCSL, MXI1, ATOH7, ARL15, TRRAP, PSD3, CALM1, NSMAF, ACTN4, NOTCH2, GART, PPP3R2, AKR1C1, MYL12B, EFCAB8, ARRDC2,
RIT1, RAB25, MYL2, NDUFB10, PPP2CA, PRKCH, CLINT1, MYL6, SALL1, WDR17, ADCY10, RHOBTB2, C4B, SMCHD1, DLG4, RAC1, HSFX2, GPRASP2, CALN1, ACTN2, INPPL1, PDP2, LMNA, RAB12, ATAD1,
CDC25A, RYR2, HCCS, SRF, SYN1, BTBD3, CALB2, CLTCL1, PPM1A, MAP2K2, VSNL1, CRB1, PTPRN2, PARP2, RHOB, PRDX4, SEZ6, RHOH, CTDNEP1, SLC47A2, OPN3, RAP1B, CHP2, DSTYK, CLEC2A,
ACTN1, ARL13B, SHOC2, TRIM7, LMNB1, SLC47A1, ARL4A, ARRDC4, ATP2A2, STX6, YWHAB, RRAD, CEP104, NUAK2, NHLRC2, YWHAQ, PTK7, NTNG1, DMC1, CDK5, RAD51C, RASD2, SLC16A6, TNK1, FBXO24,
RAB11B, MAPK7, RAB2B, WWP1, HORMAD1, RNF41, SH2B3, PPP1R9B, FBXW9, ARF6, NUMA1, HMCN2, CLEC12B, STX10, RASL12, CALML5, RHO, PPIC, MEF2A, KIF1A, ANKRD44, CDS2, BTBD1, CTNNA2, NPNT,
PPIG, E2F6, RABL2A, RRH, FMO3, PPEF2, ZNF12, PRDX1, CLEC2B, ARL4D, TIMM50, TESC, RHOT2, ATP2A3, RSPO2, CAT, TDRD15, USP9X, RAC3, TMPRSS9, RAD17, MAPK3, RAD54L, HMGCR, CETN2,
ADCY8, CALM2, ADCY6, PTGFR, GRIN1, CORO1C, FBXO16, PTPRN, CLRN2, SLC15A1, CBLB, TXNIP, TDRD7, GNA13, DRC8, RAB42, KCNIP1, SYN2, ATR, CTNND1, WHRN, MAPK12, CLDN23, ATP13A3, RPTOR,
SGIP1, NEDD1, CALML6, ARL3, RRAS2, IFRD1, CAMSAP1, RHOBTB1, VPS41, EHBP1, EHBP1L1, PPP2CB, MAPK15, HMCN1, DYNC1LI2, PPP3CA, MYL10, ARF4, RP1L1, EML2, FLRT2, TNNC2, FOXP2, REM1, EFCAB6,
MYL7, DEDD2, GRAP, BRMS1, ARL8A, ACCS, RHOF, RHOC, PNMA8B, HSF2, DGKH, NARS1, ARL17B, ECT2L, GUCA1C, SPOPL, BPHL, GRB2, CTDSP1, TXN2, PZP, SIL1, ZNF174, RXRG, MYL11,
CALM3, PTPN21, RAB39B, ARL1, CLTB, PPP5C, CYP2D6, TRIM31, DIRAS2, CABP2, REST, MUS81, SLC26A3, CLHC1, CTNNA1, MAPK6, AIF1L, ARL17A, PPP6C, CADPS, RHOT1, CDC25B, KRAS, KLK4, BTBD9,
ALB, BTBD6, RAB4B, ATN1, GLG1, C1S, HPCAL4, RCVRN, DCDC2C, EFCAB13, MAPK8IP2, RAD1, KSR1, TPM4, EML6, PSD, CADPS2, GRIN2B, PPP1CB, GUCA1B, HPCAL1, TIMELESS, ATP2C2, PSMD3, ARF5,
ANK2, ARL6, ZNF292, SGCA, KCNIP3, ARL5B, RTN1, FGFRL1, GOLGA4, CTDSPL2, ROBO4, BLVRB, GAK, THOC6, RAB4A, LGSN, DNAJC27, KLRB1, MAOB, SLMAP, CALB1, CRMP1, RAP2A, AACS, GNAI2,
ADCY7, EML1, ZNF366, FBXW10, WDR86, CTRC, RAD21L1, ARL16, CTBS, SLC2A6, DIRAS3, CLEC2L, PITRM1, GUCA1A, CETN3, MAP2K1, CYP1A2, MYL5, TRIP13, ATP6V1A, NOTCH3, CLXN, KLRG1, SYN3, MAPK4,
RHOQ, DDX20, CFC1, CELF2, RAB2A, TRIM71, ACTN3, C1RL, SLC2A13, TECR, RAD21, SFN, CYP3A4, ARRDC1, CDC42, PRDX2, CTDP1, STATH, PLXNA2, MAPK8IP1, PAM, FBXW10B, PPP1CC, TRIM63, KLRF2,
RNF24, HRAS, MAGI3, ZNF444, ANK3, SYNRG, SMN1, NCALD, ARF1, EFCAB7, IMPDH2, ANKFY1, KCNIP4, TPRG1L, RAC2, RND3, OCM, RAP2C, SRC, TMX3, RNF212, ATP2C1, A1BG-AS1, MRAS, RHOA,
ARL11, PPEF1, MXD4, NCS1, PBK, ARL10, DCDC2B, LRGUK, RAD54B, ATXN10, PPP3R1, ARL5A, ARF3, YWHAE, RAD50, SLC2A8, SMARCA4, CEP164, CALML4, RHOBTB3, CPS1, PARP1, CIB1, SERPINA7, SMARCA2,
AIF1, SLC2A12, YY1, FIGNL1, RASL11B, ATP2B2, CABP4, RABL2B, FBXW8, ARRDC3, CTDSP2, IFRD2, RCAN3, EPM2AIP1, ADCY9, TTN, CFL2, GPT, DNPH1, MTA1, DIRAS1, MYL3, CAPN5, HUNK, PPP3CB,
C4A, CIB3, ARL4C, ATP13A2, CKAP5, CLTC, CMAS, RHOG, MYL9, GAPDHS, CHP1, CIB2, NFYB, RND1, HSF1, RBM23, RAB39A, EFCAB3, CPSF4, RNF17, EFCAB9, CTNND2, TRIM39, ELF2, STK31,
CPLANE2, SPATA21, KIFC3, B3GAT2, MAPK14, RHEB, BICDL1, RASD1, BTBD2, NRAS, PEX16, NOTCH2NLA, HSF4, DCDC2, POU4F2, PMM1, ADCY3, LYNX1, KLRC1, NUDT18, EEF1G, SND1, RRAS, FASTKD4, ADCY4,
CALD1, TPM3, HORMAD2, MAPK11, LRRFIP2, ACOX2, CAPN2, ABHD6, MYL1, ATP4A, NDUFA9, RGR, TRIM16L, ADCY1, SPO11, ANK1, TSPAN4, AQR, KLRD1, SLC22A8, SPAST, JAG1, PRDX3, CTDSPL, MEF2C,
TADA3, YWHAG, GIGYF2, CFP, C1QB, ARVCF, CNTN4, TPM1, SLC2A10, GPRIN2, CLEC1B, ARL9, PSMC3IP, RASL10A, SOCS7, HPCA, INO80, RERG, RHOJ, KLRF1, GRM3, TRAF7, CABP7, MAPK13, MYL6B,
EPS15, RRN3, TDRD6, CRB2, MYOF, HINFP, CYP2C9, DSTN, RAP1A, RHOV, SHC2, RALA, CAMSAP2, MEF2D, KLHDC2, KLRK1, TPM2, NCR3LG1, TDRD1, CDC25C, RHOD, OGT, MEGF8, FBXW7, NCAPH2,
CETN1, SCGN, DCLK2, SPOP, RPS6KA6, PRKN, ABCC8, PPP1CA, RERGL, GNA12, KEL, GGT6, C1R, BTBD17, MEF2B, RND2, LMNB2, PKP4, DYNC1LI1, REM2, CABP5, GPN2, RAP2B, EPS15L1, EML5,
GGA3, TRIM23, TM9SF4, DAND5, SLC22A6, RYR1, CAMKK1, GCM1, MAP4K5, PVALB, EFCAB11, STX8, MAPK8IP3, GEM, DCX, FBXW2, MYL4, UBLCP1, LMAN2L, RASL11A, PDP1
